Organism: Homo sapiens
Source: Enrichr library GO Biological Process 2026
Set type: genes annotated to a Gene Ontology biological process
Resource: http://www.geneontology.org/

Genes (9):
BRD2, BRD4, OPA1, IL12RB1, IL12B, IL23A, EP300, FGF2, IL23R

Gene set: Positive Regulation of Cell Fate Commitment (GO:0010455)
